# OTX2 (orthodenticle homeobox 2)

Organism: Homo sapiens
Source: ChEA3 tissue library, fibroblast
Content: genes co-expressed with the factor in samples of this tissue

Co-expressed genes (300):
FBN3, NALF2, B4GALNT3, CNTNAP2, FZD5, ALPK3, CAMSAP3, SLC2A3, PLPPR3, ITLN2, RAB17, MMP15, ARHGEF16, FAM184A, EDA, VRTN, LRRC37A12P, ENTREP2, ZIC3, EPCAM, ZIC2, FGFR3, COL9A3, CCDC177, CCKBR,
DENND1C, CBX2, CALCR, EOMES, PIK3R5, TMEM121B, CTSV, LSR, LAPTM4B, GPC4, RCOR2, AIF1L, DIO3, F11R, VANGL2, CLVS2, GALNT17, SHISAL2B, SOX17, TMEFF1, RP11-40A7.2, MEX3A, MAL2, SORCS1, CLDN6,
KCNK5, HTR1E, KCNH8, IGLON5, AP1M2, CUX2, PNMA3, SALL4, YBX2, RNF44, COL2A1, PRSS8, FGFR4, PODXL, KEL, KDF1, CPSF1P1, LIN28A, CGNL1, CRIPTO, ALPL, LLGL2, CCDC88C, NMRK2, COL4A6,
CACNA1B, CXCR4, LAMA1, CLDN7, GPRIN2, FOXJ1, COL26A1, ANO9, SINHCAF, PRSS50, SPTBN2, LEFTY1, CER1, MYO3A, SALL2, FGFR2, SPINT1, FOXA2, N4BP3, ARHGAP4, STK26, MYCN, CACNA2D2, LRRN1, CXADR,
KCNQ2, CD24, CGN, APOC1, PCDH1, PRSS45P, ZFP42, FGF17, TCF15, GRIK5, UGT3A2, TRABD2B, RPRM, DSC2, TMEM125, LRATD2, SBK1, TMC6, SLC5A9, GABRB3, EPHA1, LIN28B, CABS1, MAP7, TTC9,
KLHL14, ESRP1, GATA4, GRB7, SORL1, KIF26A, IGF2BP1, SLC25A29, PROKR1, CNGA4, SLC16A1, CELSR3, CDH1, LARGE2, PHF21B, APOE, TYRO3, GLT1D1, PHC1, LEFTY2, SFRP5, IGDCC3, MARCHF11, AFDN, TUBB2B,
RCC2, XKR7, JPH3, CBLC, SYT6, GLDC, NKAIN1, C2CD4C, CRABP1, RIMS4, CECR2, CAMKV, TUNAR, SEMA5B, PDZD4, CNMD, FXYD6, ACTN3, COL9A2, WFDC2, WNK2, COL23A1, DSG2, EFNA2, SLC7A3,
ARID3B, TENT5B, APELA, SNRPN, TSPEAR, CRIP3, CHST4, CDK18, PTPN6, NBEAL2, CDC42BPG, BNIP3P9, GATM, PRKCQ, LHX1, POLR3G, LHFPL4, CDH3, JPH1, JARID2, ESRP2, EPHX3, RASSF10, IQGAP2, KLHL23,
TDRP, ZSCAN10, SEMA4C, NMNAT1P3, SCG3, ZBED10P, COBL, OVOL2, MERTK, TRIM24, NLGN4X, TC2N, PROM1, RAB11FIP4, PDE7A, KIF21B, SLC29A1, LARP7, PRR36, PPM1H, GPC2, IGF2BP3, GJA1, HSD11B2, ADRA2B,
SEMA3E, PPP1R16B, ARHGAP40, SEPHS1, ST6GAL1, L1TD1, USP44, PTPRD, TJP3, GNAL, NECTIN1, IL17RD, CACHD1, BCL9, C13orf42, PSIP1, HCN4, KCNK12, CHD7, SYNDIG1L, TRIM71, TSTD1, BMP7, SOX13, MFSD6L,
NUP210, FGFBP3, LY6L, PLEKHG4B, WSCD1, HOOK1, PTPRZ1, EIF4E1B, RIMS3, CACNA1H, CARMIL2, ERBB2, CACNG5, SMO, EVX1, HIC2, MARCKSL1, LRRC8B, ENTREP1, HPN, KRT8, PIM2, TMEM151B, PALD1, ADD2,
FAM169A, UGP2, SEMA3G, NPY5R, NASP, COCH, DAZL, TAFA4, FNBP1L, RBM47, ST14, KDR, PDE9A, BEND4, RP11-554D14.2, NIPSNAP1, TEAD2, NXPH2, MBTD1, TCF3, PRKCG, ARHGAP45, SMPDL3B, VWDE, COL6A4P2
